muscle cell of mesothoracic dorsal acute muscle 1
Drosophila melanogaster, Alliance of Genome Resources curated wild-type expression

Any muscle cell (FBbt:00005074) that is part of some mesothoracic dorsal acute muscle 1 (FBbt:00058354).

Identifier: FBbt:00000523
Synonyms: muscle cell of mesothoracic dorsal internal oblique muscle 4; T2 DA1 cell; T2 dio4 cell
Parent terms: is a mesothoracic dorsal acute muscle cell; is a muscle cell of dorsal acute muscle 1; part of mesothoracic dorsal acute muscle 1
Child terms with annotated genes: muscle cell of metathoracic dorsal acute muscle 1 (1)

Genes expressed here (1):
- eve (even skipped): (embryonic stage 12, immunohistochemistry) PMID:10349622; (embryonic stage 13, immunohistochemistry) PMID:10349622
